Disease: immunodeficiency 37
Species: Mus musculus
Database: Alliance of Genome Resources disease annotations
Description: A combined T cell and B cell immunodeficiency characterized by hypogammaglobulinemia with profoundly reduced memory B cells and memory T cells and increased numbers of circulating naive lymphocytes that has material basis in homozygous or compound heterozygous mutation in the BCL10 gene on chromosome 1p22.3.
Identifier: DOID:0111939
Synonyms: IMD37
Parent terms: is a autosomal recessive disease; is a combined T cell and B cell immunodeficiency
Evidence codes: IEA electronic annotation

Associated genes (1):
- Bcl10 (B cell leukemia/lymphoma 10): implicated via orthology, IEA based on BCL10 (Hsa)
